microRNA set: GO0051918 negative regulation of fibrinolysis
Species: Homo sapiens
Database: miEAA, miRWalk GO mature

microRNAs (31):
hsa-let-7d-5p, hsa-let-7a-5p, hsa-let-7b-5p, hsa-miR-17-5p, hsa-miR-204-5p, hsa-miR-92b-3p, hsa-miR-26b-5p, hsa-miR-9-5p, hsa-miR-19a-3p, hsa-miR-99a-5p, hsa-miR-155-5p, hsa-miR-215-5p, hsa-miR-143-3p, hsa-miR-138-5p, hsa-miR-92a-3p, hsa-miR-192-5p, hsa-miR-30a-5p, hsa-miR-30a-3p, hsa-miR-98-5p, hsa-miR-93-3p, hsa-miR-124-3p, hsa-miR-16-5p, hsa-miR-149-5p, hsa-miR-145-5p, hsa-miR-20a-5p,
hsa-miR-30c-5p, hsa-miR-301a-3p, hsa-miR-132-3p, hsa-miR-18a-5p, hsa-miR-1-3p, hsa-miR-335-5p
